Gene set: GABA receptor binding
Species: Homo sapiens
Database: Harmonizome dataset GO Molecular Function Annotations 2023
Description: Interacting selectively and non-covalently with the gamma-aminobutyric acid (GABA, 4-aminobutyrate) receptor. (Gene Ontology, GO_0050811)
Link: http://amigo.geneontology.org/amigo/term/GO:0050811
Set type: molecular function
Association: gene-molecular function associations from curated gene annotations
Measurement: association by literature curation

Genes (12):
GABARAPL1, LHFPL4, AKAP5, TRAK1, SHISA7, PLCL2, GABARAPL2, GABARAPL3, JAKMIP1, GABARAP, TRAK2, ARFGEF2
